# resistance to chemicals: increased (isobutanol)

Organism: Saccharomyces cerevisiae S288C
Source: Saccharomyces Genome Database phenotype annotations

Genes whose perturbation gives this phenotype (9):
- MSN2 (stress-responsive transcriptional activator MSN2): overexpression, classical genetics, N-terminally truncated, missing amino acids 1-48 PMID:20600383; overexpression, competitive growth, N-terminally truncated, missing amino acids 1-48 PMID:20600383
- SPT15 (TATA-binding protein): overexpression, classical genetics, SC-Trp PMID:34418130
- DOG1 (2-deoxyglucose-6-phosphatase): overexpression, classical genetics PMID:20600383; overexpression, competitive growth PMID:20600383
- HAL1 (Hal1p): overexpression, classical genetics PMID:20600383; overexpression, competitive growth PMID:20600383
- WAR1 (War1p): reduction of function, classical genetics PMID:33356165
- GAL11 (Gal11p): reduction of function, classical genetics PMID:33356165
- YAP3 (Yap3p): reduction of function, classical genetics PMID:33356165
- ZNF1 (DNA-binding domain containing protein): overexpression, classical genetics, increased tolerance on plates containing up to 2.2% isobutanol using spot assays, and ~20% higher gr PMID:38708451
- INO1 (inositol-3-phosphate synthase INO1): overexpression, classical genetics PMID:20600383; overexpression, competitive growth PMID:20600383

Parent terms: is a resistance to chemicals: increased
